DLK2 (Homo sapiens): relations recorded in curated interaction databases

DLK2 interacts with ADAM9 (BioGRID) [PMID 33961781]; ADAMTSL4 (IntAct/BioGRID/HPRD) [PMID 16189514]; ALG5 (IntAct/BioGRID) [PMID 28514442, 33961781]; APP (BioGRID) [PMID 21832049]; ASPHD2 (IntAct/BioGRID) [PMID 28514442, 33961781]; CAND2 (BioGRID) [PMID 33961781]; EIF2AK3 (IntAct/BioGRID) [PMID 28514442, 33961781]; GALNT2 (BioGRID) [PMID 33961781]; GBF1 (IntAct/BioGRID) [PMID 28514442, 33961781]; HLA-A (IntAct) [PMID 28514442]; IDE (BioGRID) [PMID 33961781]; KRTAP4-12 (IntAct/BioGRID/HPRD) [PMID 16189514]; LCLAT1 (IntAct/BioGRID) [PMID 28514442, 33961781]; LDLR (IntAct/BioGRID) [PMID 28514442, 33961781]; LRBA (IntAct/BioGRID) [PMID 28514442]; LRP10 (IntAct/BioGRID) [PMID 28514442, 33961781]; LRP2 (IntAct/BioGRID) [PMID 28514442]; LRRC8A (IntAct/BioGRID) [PMID 28514442, 33961781]; LRRC8E (IntAct/BioGRID) [PMID 28514442, 33961781]; METAP2 (IntAct/BioGRID) [PMID 28514442, 33961781]; NOTCH1 (IntAct/BioGRID) [PMID 28514442, 33961781]; NOTCH3 (IntAct/BioGRID) [PMID 28514442, 33961781]; PLSCR1 (IntAct/BioGRID/HPRD) [PMID 16189514]; RABGAP1 (IntAct/BioGRID) [PMID 28514442, 33961781]; RABGAP1L (IntAct/BioGRID) [PMID 28514442, 33961781].
DLK2 interacts with RNF213 (IntAct/BioGRID) [PMID 28514442, 33961781]; SCRIB (IntAct) [PMID 24550280]; SERPINA10 (BioGRID) [PMID 33961781]; SLC22A23 (IntAct/BioGRID) [PMID 28514442]; SLC7A2 (IntAct/BioGRID) [PMID 28514442, 33961781]; STAT3 (IntAct/BioGRID) [PMID 28514442]; TARBP1 (IntAct/BioGRID) [PMID 28514442, 33961781]; TNPO2 (IntAct/BioGRID) [PMID 28514442, 33961781]; TYW1 (IntAct/BioGRID) [PMID 28514442, 33961781]; VEZT (IntAct/BioGRID) [PMID 28514442, 33961781]; XPO7 (IntAct/BioGRID) [PMID 28514442, 33961781]; ZDHHC18 (IntAct/BioGRID) [PMID 28514442, 33961781].